Organism: Homo sapiens
Source: Enrichr library BioPlex 2017
Set type: proteins that physically interact with the named protein or belong to its complex
Resource: http://bioplex.hms.harvard.edu/

Genes (14):
- APOBEC3D (apolipoprotein B mRNA editing enzyme catalytic subunit 3D)
- AURKAIP1 (aurora kinase A interacting protein 1)
- ELAVL2 (ELAV like RNA binding protein 2)
- HNRNPA1 (heterogeneous nuclear ribonucleoprotein A1)
- ILF2 (interleukin enhancer binding factor 2)
- MRPS11 (mitochondrial ribosomal protein S11)
- MRPS31 (mitochondrial ribosomal protein S31)
- MRPS5 (mitochondrial ribosomal protein S5)
- PRMT8 (protein arginine methyltransferase 8)
- SNRNP70 (small nuclear ribonucleoprotein U1 subunit 70)
- STRBP (spermatid perinuclear RNA binding protein)
- SYNCRIP (synaptotagmin binding cytoplasmic RNA interacting protein)
- ZFR (zinc finger RNA binding protein)
- ZNF169 (zinc finger protein 169)

Gene set: HNRNPR
